Set: GOBP_POST_EMBRYONIC_DEVELOPMENT
Species: Homo sapiens
Database: MSigDB 2026.2.Hs, GO biological process
Description: post-embryonic development
Exact source: GO:0009791

Members (13):
IGF2R, BMP4, KLF4, C12orf57, VEGFA, VPS54, FGFR2, JAK2, SZT2, KAT8, SCUBE1, LHX1, STK36
